Relations of Homo sapiens SNORA54 in curated interaction databases, through Pathway Commons

SNORA54 interacts with SHMT2 (BioGRID) [PMID 22658674]; SIRT7 (BioGRID) [PMID 26867678].